Organism: Homo sapiens
Source: Human Protein Atlas

Genes (16):
- ABCC9 (ATP binding cassette subfamily C member 9)
- GJA5 (gap junction protein alpha 5)
- KCNA5 (potassium voltage-gated channel subfamily A member 5)
- KCNE2 (potassium voltage-gated channel subfamily E regulatory subunit 2)
- KCNJ2 (potassium inwardly rectifying channel subfamily J member 2)
- KCNQ1 (potassium voltage-gated channel subfamily Q member 1)
- MYL4 (myosin light chain 4)
- NPPA (natriuretic peptide A)
- NUP155 (nucleoporin 155)
- SCN1B (sodium voltage-gated channel beta subunit 1)
- SCN2B (sodium voltage-gated channel beta subunit 2)
- SCN3B (sodium voltage-gated channel beta subunit 3)
- SCN4B (sodium voltage-gated channel beta subunit 4)
- SCN5A (sodium voltage-gated channel alpha subunit 5)
- TBX5 (T-box transcription factor 5)
- ZFHX3 (zinc finger homeobox 3)

Gene class: Atrial fibrillation
